GO term: cortical cytoskeleton
Species: Rattus norvegicus
Database: Gene Ontology annotations
Description: The portion of the cytoskeleton that lies just beneath the plasma membrane.
Identifier: GO:0030863
Parent terms: is a cytoskeleton; part of cell cortex
Child terms with annotated genes: cortical actin cytoskeleton (92); cortical microtubule cytoskeleton (5); cytoskeleton of presynaptic active zone (2)
Aspect: cellular component
Evidence codes: IBA biological aspect of ancestor; IDA direct assay; IEA electronic annotation; ISO sequence orthology; ISS sequence or structural similarity

Genes annotated directly (5):
- Cttn (cortactin): located in, ISS; IEA; ISO
- Flna (filamin A): located in, IDA PMID:15661894
- Inpp5d (inositol polyphosphate-5-phosphatase D): located in, IDA PMID:15661894
- Nsmf (NMDA receptor synaptonuclear signaling and neuronal migration factor): located in, IDA PMID:18303947
- Slc4a1 (solute carrier family 4 member 1 (Diego blood group)): located in, ISS; ISO

Genes annotated directly: located in, IEA; ISO (5):
Sptbn5 Spta1 Sptbn1 Dmtn Sptb

Genes annotated directly: located in, ISO (16):
Actb Sptan1 Myh9 Tpm4 Trpc4 Dlg4 Ank1 Tpm3 Mpp1 Tmod1 Epb41 Capzb Sele Epb42 Nos2 Actn4

Genes annotated directly: is active in, IBA (4):
Arpc5, Arpc5l, Epb41l2, 4933400A11Rik

Genes annotated directly: is active in, IBA | located in, ISO (4):
Capza1, Capza2, Capza3, Gypc

Further genes annotated to more specific terms (90):
Actn1, Actn2, Actn3, Actr2, Akap13, Anln, Anlnl1, Bsn, Calb1, Calb2, Cald1, Cap1, Cdh1, Cdh2, Cfl1, Cib2, Clasp1, Clasp2, Cldn5, Coro1a, Cotl1, Dbn1, Dbnl, Dlc1, Dstn,
Eef1a1, Fchsd1, Flot1, Flot2, Gmfb, Gmfg, Gsn, Gys2, Hcls1, Hfe, Hip1r, Iqgap1, Kncn, Krt19, Lancl2, Lasp1, Llgl1, Maea, Mapre1, Med28, Misp, Mlph, Mtss2, Myadm, Myh2,
Myo1a, Myo1e, Myo1f, Myrip, Myzap, Nf2, Numa1, Ocm, Pclo, Pde4dip, Pdlim2, Piezo1, Piezo2, Pjvk, Plekhh2, Pls1, Ppp1r9a, Ppp1r9b, Prkcb, Pstpip1, Pvalb, Rapgef3, Rdx, Rtkn, Samd14,
Scnn1a, Shroom1, Shroom2, Shroom4, Slc2a1, Snx9, Sptbn2, Sptbn4, Tmc2, Triobp, Trpv4, Utrn, Vcl, Wasl, Wdr1
